GO term: inner plaque of mitotic spindle pole body
Species: Candida albicans SC5314
Database: Gene Ontology annotations
Description: One of three laminate structures that form the mitotic spindle pole body; the inner plaque is in the nucleus.
Identifier: GO:0061497
Parent terms: is a inner plaque of spindle pole body; part of mitotic spindle pole body
Aspect: cellular component
Evidence codes: IEA electronic annotation

Genes annotated directly (3):
- SPC97: located in, IEA
- SPC98 (Spc98p): located in, IEA
- TUB4 (gamma-tubulin): located in, IEA
